Gene list: r2 alar plate
Species: Mus musculus
Database: Enrichr library Allen Brain Atlas
Set type: genes expressed above or below the brain average in a brain structure
Resource: http://www.brain-map.org/

Up-regulated or higher (301):
Abca1, Abca9, Abhd16b, Abhd3, Ackr5, Acmsd, Adamts14, Adamts3, Adap2, Agtr2, Ak8, Akap14, Ano7, Anxa4, Anxa9, Aqp1, Arhgap9, Asb17, Atad2b, Atg2a, Bcas1, Bpifc, Btbd16, C16ORF72, C18ORF8,
C1ORF116, C1ORF158, C2cd2, C5ar1, C5ORF47, C5ORF63, Ca7, Cacybp, Cad, Calcb, Caprin2, Card9, Casp14, Cast, Ccdc110, Ccdc14, Ccr3, Cd151, Cd300lb, Cd55, Cdh15, Cdhr3, Cdk1, Cdx4, Cep152,
Cfl2, Cgrrf1, Chodl, Chpf, Cidec, Clec4n, Clic3, Cmc1, Cops9, Coq10a, Cox15, Crisp2, Crygn, Crygs, Csad, Cst8, CST9L, Cthrc1, Dach2, Dbh, Dis3l, Dmc1, Dmp1, Dmrt3, Dqx1,
Eef1akmt2, Elmod2, Elovl5, Emx2, Enpep, Epc2, Erich1, Esrp2, Esrrg, Esyt1, Evpl, Faf1, Fam234a, Fam8a1, Fbln5, Fbln7, Fbxl18, Fbxo40, Fbxw10, Fchsd2, Fermt3, Fes, Fgd4, Fgf18, Fitm2,
Fkbp7, Foxd4, Fstl1, Fzd9, Gdap2, Gdf2, Ggh, Gimap1-gimap5, Glra4, Gmppb, Gpr183, Gpr82, Grin2d, Guca2a, Gsr, Hars1, Has3, Hccs, Hddc2, Helq, Hibch, Hif1an, Hmcn1, Hmgxb4, Hpn,
Hspb1, Hspb8, Igsf10, Il12rb2, Il13ra2, Il1r2, Ing3, Inhbb, Ino80c, Ints2, Ipo11, Iqcf5, Irak3, Itga3, Itga9, Itgb1bp2, Itpr2, Itpr3, Jak1, Kank4, Kcnj13, Kcnj14, Kcnrg, Kctd8, KIAA1614,
KIAA1919, Sco1, Klk14, Krtdap, L3mbtl4, Lcorl, Lgals1, Lmod2, LOC101928991, Lrrc1, Lrrc26, Lss, Lyg2, Lypd4, Lyzl6, Marveld3, Mei1, Mep1b, Mipol1, Mmp8, Mpz, Mrpl47, Msc, Mtap, Mto1,
Myadml2, Myo6, Myom2, Ncf1, Nectin4, Neurod4, Nhlrc1, Nif3l1, Ninj1, Nipbl, Nog, Nop10, Nrm, Or4k2, Ostf1, Otop2, P2rx6, P2ry2, Pals1, Pappa, Pard3b, Parva, Pde12, Pear1, Pfdn4,
Pfn3, Phldb2, Pik3c2a, Pkn3, Plau, Plcd4, Polg2, Polh, Ppig, Ppp1r27, Ppp3r2, Prap1, Prkaa1, Prr5l, Pthlh, Ptpmt1, Pth, Tns1, Qrsl1, Ramac, Rassf10, Rassf6, Rbak, Rel, Renbp,
Rhbdd3, Rilp, Rnaseh1, Rorc, Rpgrip1l, S1pr2, Sarm1, Saxo6, Sdr9c7, Sele, Senp5, Serpina7, Sftpc, Spp1, Sgpp2, Shcbp1, Shisal2b, Shroom4, Slc10a6, Slc12a7, Slc41a2, Slc45a3, SLCO1A2, Slmap, Smc1a,
Snip1, Sostdc1, Sox6, Spata21, Spr, Sprr3, Ssbp1, Stk24, Stk32a, Surf2, Svep1, Sync, Tal2, Tcf15, Tdrd9, Tesmin, Tfpi2, Tgif1, Thg1l, Timm8a1, Tk1, Tmem167, Tmem207, Tmem86b, Tnfaip3,
Top1mt, TPD52L3, Trex2, Tsen15, Tsfm, Tspan12, Tspo2, Ttk, Ube2l6, Unc5cl, Upp2, Usp25, Uts2, Vegfd, Vsx1, Wdr59, Xaf1, Xk, Xpnpep2, Zdhhc1, Zdhhc3, Zfp689, Zmat1, ZNF420, ZNF449,
ZNF454

Down-regulated or lower (300):
Aatf, Acin1, Actr2, Adh4, Agap2, Akap8l, Ankra2, Ankrd46, Ap2a2, Ar, Arhgef17, Ark2c, Ascl1, Asnsd1, Astn1, Atg9b, Atp6ap1, Atp6v0e2, Atxn1, Avpr1a, Bcl11a, Bdnf, Bex4, Bmf, C1ORF95,
C4ORF29, C9ORF142, Ca11, Hpca, Cacna1e, Cacna2d1, Cacnb3, Calb1, Camk2a, Camk2b, Casd1, Ccdc15, Ccnd1, Ccr6, Cdh11, Cdh8, Celf4, Celsr3, Chd3, Chuk, Clspn, Cnpy4, Cntn3, Col25a1, Col6a2,
Copz2, Cpe, Cpne7, Cpsf1, Cpsf7, Csf3r, Csmd3, Cxadr, Cxcl14, Cyc1, Dbn1, Dbr1, Dcaf12l2, Dcaf7, Dgkb, Dlk2, Donson, Dtx3, Dyrk1b, Eif5a, Erc2, Erp29, Fam117b, Fam120c, Fbxl16,
Fbxl19, Fbxl3, Ffar2, Flna, Flrt1, Foxj2, Foxl1, Fxr2, Fxyd6, Gabra4, Gap43, Gapdh, Gata3, Gfra3, Gorasp2, Gpi1, Gpm6a, Gpr146, Gpr153, Gpr83, Gprin1, Gria1, Grik2, Grik5, Grm7,
Gtf2i, Hcfc1, Hdgfl2, Hdgfl3, Herc1, HMP19, Hpcal4, Hpx, Hspa1l, Hspa2, Htatip2, Huwe1, Ica1l, Ifi204, Igfbpl1, Igsf8, Il10rb, Ipo9, Itm2c, Jam2, Kalrn, Kank1, Kat8, Kcnj2, Kcnn3,
Kcnt2, Khsrp, KIAA1024L, Kif24, Krabd3, Lama4, Lancl1, Lca5, Ldb1, Ldha, Lefty2, Leng8, Lin9, Lingo2, LOC728392, Lratd1, Lrfn5, Lrpap1, Lrrc7, Lrrc8d, Luc7l2, Ly6h, Lypd6, Madd, Mansc1,
Map2k1, Map6d1, Mapt, Matk, Mbd6, Mcm3ap, Mdm4, Med1, METTL2A, Morf4l2, Morn1, Mpzl1, Msl1, Mta1, Mtch1, Myef2, Nbea, Ncald, Nck2, Ncoa5, Ndrg2, Ndufb10, Nectin2, Nell2, Neurl4,
Nherf1, Nlgn2, Nlgn3, Nos3, Npy1r, Nt5dc3, Ntrk2, Ntsr2, Osbpl3, Pabpn1, Pamr1, Pcdh19, Pcdha11, Pcdha7, Pcdhga10, Pcdhga11, Pcdhga12, Pde4b, Pdgfra, Pdlim7, Pdxk, Pfkl, Pgrmc1, Pias2, Pja1,
Pja2, Pkd1l1, Pnrc2, Ppp1r26, Prkce, Prpf18, Prrc2b, Psd, Psme1, Ptpn5, Ptprn, Rab14, Rab21, Ramp2, Ran, Rapgefl1, Rasal1, Rbbp9, Rbm5, Rer1, Rfx1, Rfx3, Rgma, Rhbdl1, Ric8a,
Rnf114, Rnf215, Rpl17, Rpl27a, Rpl30, Rps27a, Sbf2, Scn2a, Scn2b, Scn3b, Sdf4, Sema5b, Sestd1, Sez6l, Sfpq, Sgsm2, Shisa9, Sirpa, Slc35a1, Slc35f4, Slc6a1, Slc6a7, Slc8a1, Snca, Sox12,
Sp4, Sprn, Srek1, Srsf2, Srsf3, Ssbp4, St8sia3, Stx12, Stx1a, Sub1, Susd5, Synpr, Syt1, Syt10, Tafa5, Tbc1d21, Tceal6, Tet2, Tfap2d, Timp2, Tlr9, Tmem109, Tmem59, Tob1, Tpo,
Trhde, Trmt1, Trpc4, Tsn, Ttc14, Ttyh3, Tub, Txn2, Ube2k, Ube2z, Uggt2, Unk, Usp11, Usp22, Utp15, Vamp2, Vgf, Wasf1, Wdr6, Zfp445, Zmym3, Zmym5, Zmynd8, ZNF3, Znrf1
